NADP binding
Nakaseomyces glabratus CBS 138, Gene Ontology annotations

Binding to nicotinamide-adenine dinucleotide phosphate, a coenzyme involved in many redox and biosynthetic reactions; binding may be to either the oxidized form, NADP+, or the reduced form, NADPH.

Identifier: GO:0050661
Synonyms: nicotinamide adenine dinucleotide phosphate binding
Parent terms: is a adenyl nucleotide binding
Child terms with annotated genes: NADP+ binding (1)
Aspect: molecular function
Evidence codes: IEA electronic annotation

Genes annotated directly: enables, IEA (12):
- CAGL0I02530g
- CAGL0J00451g
- CAGL0J03894g
- CAGL0K05687g
- GLR1 (glutathione-disulfide reductase GLR1)
- GND1 (phosphogluconate dehydrogenase (decarboxylating) GND1)
- HOM2 (aspartate-semialdehyde dehydrogenase)
- HOM6 (homoserine dehydrogenase)
- PRO2 (glutamate-5-semialdehyde dehydrogenase)
- RIB7 (2,5-diamino-6-(ribosylamino)-4(3H)-pyrimidinone 5'-phosphate reductase)
- TDH3 (glyceraldehyde-3-phosphate dehydrogenase (phosphorylating) TDH3)
- ZWF1 (glucose-6-phosphate dehydrogenase)

Further genes annotated to more specific terms (1):
CAGL0J03124g
